# Idiopathic pulmonary hypertension

Organism: Homo sapiens
Source: Enrichr library Rare Diseases AutoRIF Gene Lists
Set type: genes associated with a disease
Resource: https://amp.pharm.mssm.edu/geneshot/

Genes (109):
- HIF1A (hypoxia inducible factor 1 subunit alpha)
- HTT (huntingtin)
- CRP (C-reactive protein)
- PROM1 (prominin 1)
- VWF (von Willebrand factor)
- SMAD6 (SMAD family member 6)
- PGD (phosphogluconate dehydrogenase)
- RHO (rhodopsin)
- EGF (epidermal growth factor)
- TRPC6 (transient receptor potential cation channel subfamily C member 6)
- FOSL2 (FOS like 2, AP-1 transcription factor subunit)
- TAT (tyrosine aminotransferase)
- ICAM1 (intercellular adhesion molecule 1)
- TPH1 (tryptophan hydroxylase 1)
- CASR (calcium sensing receptor)
- CBLN2 (cerebellin 2 precursor)
- PDE5A (phosphodiesterase 5A)
- C3 (complement C3)
- POLE (DNA polymerase epsilon, catalytic subunit)
- BMP2 (bone morphogenetic protein 2)
- NOS3 (nitric oxide synthase 3)
- BMPR2 (bone morphogenetic protein receptor type 2)
- ANG (angiogenin)
- VIP (vasoactive intestinal peptide)
- PCNA (proliferating cell nuclear antigen)
- HMGB1 (high mobility group box 1)
- MAL (mal, T cell differentiation protein (MAL blood group))
- KY (kyphoscoliosis peptidase)
- BCR (BCR activator of RhoGEF and GTPase)
- BAX (BCL2 associated X, apoptosis regulator)
- BLM (BLM RecQ like helicase)
- SMAD2 (SMAD family member 2)
- ACVRL1 (activin A receptor like type 1)
- HGF (hepatocyte growth factor)
- ID1 (inhibitor of DNA binding 1)
- PTS (6-pyruvoyltetrahydropterin synthase)
- SLC6A4 (solute carrier family 6 member 4)
- BAD (BCL2 associated agonist of cell death)
- VEGFA (vascular endothelial growth factor A)
- IL6 (interleukin 6)
- TNF (tumor necrosis factor)
- SMAD4 (SMAD family member 4)
- C2 (complement C2)
- CA2 (carbonic anhydrase 2)
- PVR (PVR cell adhesion molecule)
- HAS2 (hyaluronan synthase 2)
- MMP9 (matrix metallopeptidase 9)
- TG (thyroglobulin)
- S100A4 (S100 calcium binding protein A4)
- CD34 (CD34 molecule)
- MPI (mannose phosphate isomerase)
- BMP4 (bone morphogenetic protein 4)
- FOS (Fos proto-oncogene, AP-1 transcription factor subunit)
- MTOR (mechanistic target of rapamycin kinase)
- STAT3 (signal transducer and activator of transcription 3)
- SMAD3 (SMAD family member 3)
- SMAD1 (SMAD family member 1)
- ACE (angiotensin I converting enzyme)
- CD4 (CD4 molecule)
- KCNK3 (potassium two pore domain channel subfamily K member 3)
- STAT5B (signal transducer and activator of transcription 5B)
- PDGFRB (platelet derived growth factor receptor beta)
- ATM (ATM serine/threonine kinase)
- ACE2 (angiotensin converting enzyme 2)
- COIL (coilin)
- EIF2AK4 (eukaryotic translation initiation factor 2 alpha kinase 4)
- STAT5A (signal transducer and activator of transcription 5A)
- SRC (SRC proto-oncogene, non-receptor tyrosine kinase)
- TRPV4 (transient receptor potential cation channel subfamily V member 4)
- ALK (ALK receptor tyrosine kinase)
- SMAD9 (SMAD family member 9)
- CD14 (CD14 molecule)
- TTPA (alpha tocopherol transfer protein)
- CDKN1A (cyclin dependent kinase inhibitor 1A)
- CAV1 (caveolin 1)
- APLN (apelin)
- CXCR4 (C-X-C motif chemokine receptor 4)
- KIT (KIT proto-oncogene, receptor tyrosine kinase)
- CXCL12 (C-X-C motif chemokine ligand 12)
- CYP1B1 (cytochrome P450 family 1 subfamily B member 1)
- NOTCH3 (notch receptor 3)
- EGFR (epidermal growth factor receptor)
- F2 (coagulation factor II, thrombin)
- MSC (musculin)
- SCD (stearoyl-CoA desaturase)
- TGFB1 (transforming growth factor beta 1)
- CAD (carbamoyl-phosphate synthetase 2, aspartate transcarbamylase, and dihydroorotase)
- ERAS (ES cell expressed Ras)
- IL13 (interleukin 13)
- MIF (macrophage migration inhibitory factor)
- BID (BH3 interacting domain death agonist)
- TBX4 (T-box transcription factor 4)
- HP (haptoglobin)
- PDGFB (platelet derived growth factor subunit B)
- FGF2 (fibroblast growth factor 2)
- FEV (FEV transcription factor, ETS family member)
- PAH (phenylalanine hydroxylase)
- CASP3 (caspase 3)
- RHOA (ras homolog family member A)
- SMAD5 (SMAD family member 5)
- BMP7 (bone morphogenetic protein 7)
- HMOX1 (heme oxygenase 1)
- KCNA5 (potassium voltage-gated channel subfamily A member 5)
- TLE5 (TLE family member 5, transcriptional modulator)
- GAN (gigaxonin)
- TYR (tyrosinase)
- MARCO (macrophage receptor with collagenous structure)
- CCL2 (C-C motif chemokine ligand 2)
- MRAP (melanocortin 2 receptor accessory protein)
